# cardiac muscle tissue development

Organism: Homo sapiens
Source: Harmonizome dataset GO Biological Process Annotations 2023
Set type: biological process
Association: gene-biological process associations from curated gene annotations
Measurement: association by literature curation

The process whose specific outcome is the progression of cardiac muscle over time, from its formation to the mature structure. (Gene Ontology, GO_0048738)

Genes (53):
- MSX2 (msh homeobox 2)
- MSC (musculin)
- HEY2 (hes related family bHLH transcription factor with YRPW motif 2)
- GJA1 (gap junction protein alpha 1)
- BMP7 (bone morphogenetic protein 7)
- GATA6 (GATA binding protein 6)
- ASB2 (ankyrin repeat and SOCS box containing 2)
- ADAMTS9 (ADAM metallopeptidase with thrombospondin type 1 motif 9)
- CSRP3 (cysteine and glycine rich protein 3)
- HEY1 (hes related family bHLH transcription factor with YRPW motif 1)
- BMPR2 (bone morphogenetic protein receptor type 2)
- MYOCD (myocardin)
- NOTCH1 (notch receptor 1)
- MESP1 (mesoderm posterior bHLH transcription factor 1)
- GATA4 (GATA binding protein 4)
- SGCD (sarcoglycan delta)
- TCAP (titin-cap)
- MSX1 (msh homeobox 1)
- GATA5 (GATA binding protein 5)
- SMAD4 (SMAD family member 4)
- GJA5 (gap junction protein alpha 5)
- SCN5A (sodium voltage-gated channel alpha subunit 5)
- ZFPM1 (zinc finger protein, FOG family member 1)
- SIK1 (salt inducible kinase 1)
- GARS1 (glycyl-tRNA synthetase 1)
- ANKRD1 (ankyrin repeat domain 1)
- NPPB (natriuretic peptide B)
- SGCZ (sarcoglycan zeta)
- NRG1 (neuregulin 1)
- TBX20 (T-box transcription factor 20)
- AKAP13 (A-kinase anchoring protein 13)
- BMP2 (bone morphogenetic protein 2)
- TAFAZZIN (tafazzin, phospholipid-lysophospholipid transacylase)
- SMAD5 (SMAD family member 5)
- TTN (titin)
- ACTC1 (actin alpha cardiac muscle 1)
- MAML1 (mastermind like transcriptional coactivator 1)
- PRMT1 (protein arginine methyltransferase 1)
- BMP5 (bone morphogenetic protein 5)
- NDUFV2 (NADH:ubiquinone oxidoreductase core subunit V2)
- MYLK2 (myosin light chain kinase 2)
- KDM6B (lysine demethylase 6B)
- MYL7 (myosin light chain 7)
- GREM1 (gremlin 1, DAN family BMP antagonist)
- NKX2-5 (NK2 homeobox 5)
- NPPA (natriuretic peptide A)
- SGCG (sarcoglycan gamma)
- CBY1 (chibby 1, beta catenin antagonist)
- BMPR1A (bone morphogenetic protein receptor type 1A)
- SIRT6 (sirtuin 6)
- TBX2 (T-box transcription factor 2)
- NOTCH2 (notch receptor 2)
- POLR2D (RNA polymerase II subunit D)

Link: http://amigo.geneontology.org/amigo/term/GO_0048738
